Organism: Mus musculus
Source: Alliance of Genome Resources curated wild-type expression
Aspect: anatomical structure

Genes expressed here (3):
- Mmp14 (matrix metallopeptidase 14 (membrane-inserted)): (TS28, northern) PMID:8743942
- Mmp2 (matrix metallopeptidase 2): (TS28, northern) PMID:8743942
- Timp2 (tissue inhibitor of metalloproteinase 2): (TS28, northern) PMID:8743942

Structure: leg bone
Identifier: EMAPA:37304
Parent terms: is a hindlimb bone; part of leg
